# glycosphingolipid binding

Organism: Canis lupus familiaris
Source: Gene Ontology annotations
Aspect: molecular function
Evidence codes: IEA electronic annotation

Binding to glycosphingolipid, a compound with residues of sphingoid and at least one monosaccharide.

Genes annotated directly (2):
- LAMA1 (laminin subunit alpha 1): enables, IEA
- PLEKHA8 (pleckstrin homology domain containing A8): enables, IEA

Further genes annotated to more specific terms (4):
CLIP3, EPDR1, PSAP, RTN4R

Identifier: GO:0043208
Parent terms: is a sphingolipid binding; is a glycolipid binding
Child terms with annotated genes: ganglioside binding (4)
